# Collecting Duct Principal Cell, Kidney, Papillary renal cell carcinoma

Organism: Homo sapiens
Source: CellMarker 2.0
Tissue: Kidney
Condition: Papillary renal cell carcinoma

Marker genes (1):
- GRHL2 (grainyhead like transcription factor 2): experiment (PMID 35013217)

Papers: Single-cell chromatin accessibility landscape in kidney identifies additional cell-of-origin in heterogenous papillary renal cell carcinoma. Nature communications 2022 (PMID 35013217)
